# RNA transport pathway

Organism: Rattus norvegicus
Source: Rat Genome Database Pathway Ontology annotations
Evidence codes: IEA electronic annotation

The pathway whereby various RNA molecules synthesized in the nucleus are exported to the cytoplasm to be further processed such as protein-coding mRNA or to fulfill particular functions.

Genes annotated directly: IEA from KEGG (142):
1700009N14Rikl Aaas Acin1 Alyref Casc3 Clns1a Ddx20 Eef1a1 Eef1a2 Eif1 Eif1b Eif2b1 Eif2b2 Eif2b3 Eif2b4 Eif2b5 Eif2s1 Eif2s2 Eif3a Eif3b Eif3c Eif3d Eif3e Eif3f Eif3g
Eif3h Eif3i Eif3j Eif4a1 Eif4a2 Eif4a3 Eif4b Eif4e Eif4e2 Eif4ebp1 Eif4g1 Eif4g2 Eif4g3 Eif5 Eif5b Elac1 Elac2 Gemin4 Gemin5 Gemin6 Gemin7 Gemin8 Kpnb1 Magoh Magohb
Ncbp1 Ndc1 Nmd3 Nup107 Nup133 Nup153 Nup155 Nup160 Nup188 Nup205 Nup210 Nup210l Nup214 Nup35 Nup37 Nup42 Nup43 Nup50 Nup54 Nup58 Nup62 Nup85 Nup88 Nup93 Nup98
Nxf1 Nxf3 Nxf7 Nxt1 Nxt2 Pabpc1 Pabpc1l Pabpc1l2a Pabpc2 Pabpc4 Pabpc4l Pabpc5 Paip1 Phax Pigz Pnn Pom121 Pom121l2 Pop1 Pop4 Pop5 Pop7 Prmt5 Pym1 Rae1
Ran Ranbp2 Rangap1 Rasl2-9 Rbm8a Rnps1 Rpp14 Rpp21 Rpp25 Rpp30 Rpp38 Rpp40 Sap18 Sap18-ps1 Sec13 Senp17 Senp18 Senp2 Smn1 Snupn Srrm1 Strap Sumo1 Sumo2 Sumo3
Tacc3 Tgs1 Thoc1 Thoc2 Thoc3 Thoc5 Thoc6 Thoc7 Tpr Trnt1 Ube2i Upf2 Upf3a Upf3b Xpo1 Xpo5 Xpot

Further genes annotated to more specific terms (10):
Anp32a, Elavl1, Seh1l, Sarnp, Anp32b, Gle1, Ddx19b, Ranbp1, Lrpprc, Ddx39b

Identifier: PW:0001160
Parent terms: is a pathway pertinent to DNA replication and repair, cell cycle, maintenance of genomic integrity, RNA and protein biosynthesis; is a transport pathway
Child terms with annotated genes: mRNA nuclear export pathway (37)
